GO Molecular Function Annotations 2015
Organism: Homo sapiens
Source: Harmonizome

## nerve growth factor receptor binding
Interacting selectively and non-covalently with the nerve growth factor receptor. (Gene Ontology, GO_0005163)
Genes: NGF

## receptor signaling protein tyrosine kinase activator activity
Increases the activity of a receptor signaling protein tyrosine kinase. (Gene Ontology, GO_0030298)
Genes: CCL5

## rna polymerase i transcription factor binding
Interacting selectively and non-covalently with an RNA polymerase I transcription factor, any protein required to initiate or regulate transcription by RNA polymerase I. (Gene Ontology, GO_0001179)
Genes: POLR1E

## vascular endothelial growth factor receptor 3 binding
Interacting selectively and non-covalently with vascular endothelial growth factor receptor 3. (Gene Ontology, GO_0043185)
Genes: VEGFD, VEGFC

## g-protein coupled glutamate receptor binding
Interacting selectively and non-covalently with a G-protein coupled glutamate receptor (a metabotropic glutamate receptor). (Gene Ontology, GO_0035256)
Genes: CABP1, HOMER1, HOMER2, HOMER3

## type 1 fibroblast growth factor receptor binding
Interacting selectively and non-covalently with the type 1 fibroblast growth factor receptor (FGFR1). (Gene Ontology, GO_0005105)
Genes: FGF17, FGF18, FGF23, NPTN

## vascular endothelial growth factor receptor 2 binding
Interacting selectively and non-covalently with vascular endothelial growth factor receptor 2. (Gene Ontology, GO_0043184)
Genes: DAB2IP, GREM1, ITGA5, ITGB3, PDCL3, VEGFA

## receptor signaling protein tyrosine kinase inhibitor activity
Stops, prevents or reduces the activity of a receptor signaling protein tyrosine kinase. (Gene Ontology, GO_0030294)
Genes: HYAL2

## high molecular weight b cell growth factor receptor binding
Interacting selectively and non-covalently with the high molecular weight B cell growth factor receptor. (Gene Ontology, GO_0030372)
Genes: TXLNA

## dna polymerase processivity factor activity
An enzyme regulator activity that increases the processivity of polymerization by DNA polymerase, by allowing the polymerase to move rapidly along DNA while remaining topologically bound to it. (Gene Ontology, GO_0030337)
Genes: PCNA, TEFM

## peroxisome membrane targeting sequence binding
Interacting selectively and non-covalently with a peroxisomal membrane targeting sequence, any of several sequences of amino acids within a protein that can act as a signal for the localization of the protein into the peroxisome membrane. (Gene Ontology, GO_0033328)
Genes: PEX19

## rna-dna hybrid ribonuclease activity
Catalysis of the endonucleolytic cleavage of RNA in RNA-DNA hybrids to 5'-phosphomonoesters. (Gene Ontology, GO_0004523)
Genes: APEX1, EXO1, FEN1, RNASEH1, RNASEH2A, RNASEH2B

## stem cell factor receptor binding
Interacting selectively and non-covalently with the stem cell factor receptor (SCFR), a type III transmembrane kinase receptor. (Gene Ontology, GO_0005173)
Genes: KITLG, SPRED1, SPRED2

## kdel sequence binding
Interacting selectively and non-covalently with a KDEL sequence, the C terminus tetrapeptide sequence Lys-Asp-Glu-Leu found in proteins that are to be retained in the endoplasmic reticulum. (Gene Ontology, GO_0005046)
Genes: KDELR1, KDELR2

## atp-dependent dna/rna helicase activity
Catalysis of the reaction: ATP + H2O = ADP + phosphate; this reaction drives the unwinding of a DNA/RNA duplex. (Gene Ontology, GO_0033680)
Genes: PIF1

## endothelial differentiation g-protein coupled receptor binding
Interacting selectively and non-covalently with an endothelial differentiation G-protein coupled receptor. (Gene Ontology, GO_0031753)
Genes: GRK2, RALA

## dna/rna helicase activity
Catalysis of the reaction: NTP + H2O = NDP + phosphate; this reaction drives the unwinding of a DNA/RNA duplex, i.e. a double helix in which a strand of DNA pairs with a complementary strand of RNA. (Gene Ontology, GO_0033677)
Genes: DDX1, PIF1

## mrna 3'-utr au-rich region binding
Interacting selectively and non-covalently with a region containing frequent adenine and uridine bases within the 3' untranslated region of a mRNA molecule. (Gene Ontology, GO_0035925)
Genes: CPEB1, CPEB2, CPEB3, ELAVL1, ZFP36, ZFP36L2

## 5'-3' dna/rna helicase activity
Catalysis of the unwinding of a DNA/RNA duplex in the direction 5' to 3'. (Gene Ontology, GO_0033678)
Genes: PIF1

## rna polymerase ii basal transcription factor binding
Interacting selectively and non-covalently with a basal RNA polymerase II transcription factor, any of the factors involved in formation of the preinitiation complex (PIC) by RNA polymerase II and defined as a basal or general transcription factor. (Gene Ontology, GO_0001091)
Genes: ERCC1, ERCC4, TCF4

## sequence-specific dna binding transcription factor recruiting transcription factor activity
The function of binding to a specific DNA sequence and recruiting another transcription factor to the DNA in order to modulate transcription. The recruited factor may bind DNA directly, or may be colocalized via protein-protein interactions. (Gene Ontology, GO_0001010)
Genes: KLF4, NR1H2

## type iii transforming growth factor beta receptor binding
Interacting selectively and non-covalently with a type III transforming growth factor beta receptor. (Gene Ontology, GO_0034714)
Genes: TGFB1, TGFB2, TGFB3

## rna polymerase ii basal transcription factor binding transcription factor activity
Interacting selectively and non-covalently with a basal RNA polymerase II transcription factor, which may be a single protein or a complex, in order to modulate transcription. A protein binding transcription factor may or may not also interact with the template nucleic acid (either DNA or RNA) as well. (Gene Ontology, GO_0001083)
Genes: TCF4

## leukemia inhibitory factor receptor binding
Interacting selectively and non-covalently with the leukemia inhibitory factor receptor. (Gene Ontology, GO_0005146)
Genes: CTF1, LIF

## ciliary neurotrophic factor receptor binding
Interacting selectively and non-covalently with the ciliary neurotrophic factor receptor. (Gene Ontology, GO_0005127)
Genes: CLCF1, CNTF, CRLF1, IL6ST, LIFR

## peroxisome membrane class-1 targeting sequence binding
Interacting selectively and non-covalently with a class I peroxisomal membrane targeting sequence, any of several sequences of amino acids within a protein that can act as a signal for the localization of the protein into the peroxisome membrane in a PEX19-dependent manner. (Gene Ontology, GO_0036105)
Genes: PEX19

## g-protein coupled nucleotide receptor binding
Interacting selectively and non-covalently with a G-protein coupled (metabotropic) nucleotide receptor. (Gene Ontology, GO_0031811)
Genes: DLG4

## rna polymerase i core binding
Interacting selectively and non-covalently with RNA polymerase I core enzyme, a multisubunit eukaryotic nuclear RNA polymerase typically composed of seventeen subunits. (Gene Ontology, GO_0001042)
Genes: ERBB2

## 1-alkyl-2-acetylglycerophosphocholine esterase activity
Catalysis of the reaction: 2-acetyl-1-alkyl-sn-glycero-3-phosphocholine + H2O = 1-alkyl-sn-glycero-3-phosphocholine + acetate. (Gene Ontology, GO_0003847)
Genes: ASPG, PAFAH1B2, PAFAH1B3, PAFAH2, PLA2G7

## enoyl-coa hydratase activity
Catalysis of the reaction: (3S)-3-hydroxyacyl-CoA = trans-2-enoyl-CoA + H2O. (Gene Ontology, GO_0004300)
Genes: AUH, ECHS1, EHHADH, HADHA, HADHB

